Organism: Drosophila melanogaster
Source: Alliance of Genome Resources curated wild-type expression

Genes expressed here (2):
- Antp (Antennapedia): (embryonic stage 13, in situ reporter) PMID:9436985
- CdGAPr (Cd GTPase activating protein-related): (embryonic stage 13, RNA in situ) PMID:10842085; (embryonic stage 14, RNA in situ) PMID:10842085

Structure: mesothoracic segment posterior compartment
Any embryonic segment posterior compartment (FBbt:00111532) that is part of some mesothoracic segment (FBbt:00000018).
Identifier: FBbt:00007635
Parent terms: is a embryonic segment posterior compartment; part of mesothoracic segment; part of parasegment 5
